# Alkuraya-Kucinskas syndrome

Organism: Rattus norvegicus
Source: Alliance of Genome Resources disease annotations
Evidence codes: IEA electronic annotation

A syndrome characterized by arthrogryposis, cerebral parenchymal underdevelopment, clubfoot, and global developmental delay with severe cases being incompatible with life that has material basis in homozygous or compound heterozygous mutation in the KIAA1109 gene on chromosome 4q27.

Associated genes (1):
- Bltp1 (bridge-like lipid transfer protein family member 1): implicated via orthology, IEA based on BLTP1 (Hsa), bltp1 (Dre)

Identifier: DOID:0111555
Synonyms: ALKKUCS
Parent terms: is a autosomal recessive disease; is a syndrome; is a Neurodevelopmental Disorders
